# positive regulation of cardioblast differentiation

Organism: Macaca mulatta
Source: Gene Ontology annotations
Aspect: biological process
Evidence codes: IEA electronic annotation; ISS sequence or structural similarity

Any process that activates or increases the frequency, rate or extent of cardioblast differentiation, the process in which a relatively unspecialized mesodermal cell acquires the specialized structural and/or functional features of a cardioblast. A cardioblast is a cardiac precursor cell. It is a cell that has been committed to a cardiac fate, but will undergo more cell division rather than terminally differentiating.

Genes annotated directly (3):
- DHX36 (DEAH-box helicase 36): involved in, IEA
- TBX5 (T-box transcription factor 5): involved in, IEA
- TGFB2 (transforming growth factor beta 2): involved in, ISS; IEA

Identifier: GO:0051891
Synonyms: up regulation of cardioblast differentiation; up-regulation of cardioblast differentiation; upregulation of cardioblast differentiation
Parent terms: is a regulation of cardioblast differentiation; is a positive regulation of cardiocyte differentiation; is a positive regulation of stem cell differentiation
Regulates: positively regulates cardioblast differentiation
